VPS13D
Homo sapiens, Harmonizome dataset Pathway Commons Protein-Protein Interactions

vacuolar protein sorting 13 homolog D (S. cerevisiae). This gene encodes a protein belonging to the vacuolar-protein-sorting-13 gene family. In yeast, vacuolar-protein-sorting-13 proteins are involved in trafficking of membrane proteins between the trans-Golgi network and the prevacuolar compartment. While several transcript variants may exist for this gene, the full-length natures of only two have been described to date. These two represent the major variants of this gene and encode distinct isoforms. [provided by RefSeq, Jul 2008] (NCBI Entrez Gene Database, 55187)

Link: http://www.ncbi.nlm.nih.gov/gene/55187
Set type: interacting protein
Association: protein-protein associations from low-throughput or high-throughput protein-protein interaction data
Measurement: association by data aggregation

Genes (146):
RPL28, RSL1D1, RPN2, RPL24, HSPA1L, RPS23, EXOSC10, RPS3A, H2AX, MYL6B, SYNCRIP, HNRNPF, S100A7, RPL13A, RBM14, GAPDH, CLTC, POF1B, SRSF1, GNL3, NUCLEOLIN, RPS14, RPL18, UBC, RPL15,
UBTF, MADD, RPS26, SEC61B, NUMA1, RPL21, MYL6, ACTB, HNRNPA3, DHX9, MAPKAPK2, TOP2B, RPL36A, RPL6, RPL29, CAPRIN1, RRP12, TRIP12, RPL36AL, LGALS7B, HNRNPM, ILF2, RPL10, TF, U2SURP,
RPL13, RPS8, SFN, PLEC, DDX18, WDR18, ZNF512B, DDX54, RPL4, MYH9, SRRM1, SRSF2, UBB, ACTC1, DDX21, FTSJ3, HSPA8, ESR1, DKC1, AKAP8, HDAC2, RPL37A, EMD, DDX3X, MYO1C,
RPL22, RPL18A, SLC25A5, U2AF2, TOP1, SRSF5, RPL14, TOP2A, RPL7, DDX5, BCLAF1, SF3B1, MKI67, GSN, RPL17, MIDEAS, GTPBP4, FUS, RPS18, HNRNPA1, RPS2, ATAD3A, THEM6, NOP56, MYBBP1A,
RPL27A, DHX15, S100A8, RBM39, PGAM5, ANXA2, HACD3, HDAC1, TFRC, HNRNPK, FLNA, NAT10, EPPK1, EWSR1, HNRNPA1L2, RPL8, RPLP0, TECR, RRP1B, THRAP3, RPL7A, RBMX, SERPINB4, DDX17, JUP,
NCCRP1, RPL12, RPN1, KHDRBS1, DDX27, RPS9, PELP1, RPL19, NPM1, HNRNPR, RPS4X, SRSF3, RPS16, PARP1, DDX3Y, RPL3, MYO1B, SRSF7, RDX, RPS6, PABPC1
